Organism: Homo sapiens
Source: Human Phenotype Ontology gene annotations

Genes with this phenotype in their diseases (1):
- FTCD (formimidoyltransferase cyclodeaminase): formiminoglutamic aciduria (OMIM:229100)

Phenotype: Positive ferric chloride test
If positive, the ferric chloride test indicates an increased concentration of phenols in the urine or blood.
Identifier: HP:0003612
Synonyms: Positive FeCl3 test
Parent terms: is a Abnormal circulating phenylalanine concentration
